Organism: Drosophila melanogaster
Source: FlyEnrichr library KEGG 2019
Set type: genes taking part in a curated pathway

Genes (21):
- Acat1 (Acetyl-CoA acetyltransferase 1)
- Acat2 (Acetyl-CoA acetyltransferase 2)
- Aldh (Aldehyde dehydrogenase)
- Aldh7A1 (Aldehyde dehydrogenase 7 family member A1)
- Cat (Catalase)
- CatB (Catalase B)
- CG1544 (uncharacterized protein)
- CG31075 (uncharacterized protein)
- CG5214 (uncharacterized protein)
- CG7430 (uncharacterized protein)
- CG9547 (uncharacterized protein)
- cn (cinnabar)
- speck (speck)
- Ddc (Dopa decarboxylase)
- Echs1 (Enoyl-CoA hydratase, short chain 1)
- KFase (Kynurenine formamidase)
- Kyat (Kynurenine aminotransferase)
- Mtpalpha (Mitochondrial trifunctional protein alpha subunit)
- shps (sheepish)
- Trhn (Tryptophan hydroxylase neuronal)
- v (vermilion)

Gene set: Tryptophan metabolism
